# negative regulation of immunoglobulin secretion

Organism: Homo sapiens
Source: miEAA, miRPathDB GO Biological process mature

microRNAs (1):
- hsa-miR-19a-3p
